CKAP2L (Homo sapiens): relations recorded in curated interaction databases

CKAP2L interacts with ACTC1 (BioGRID) [PMID 30890647]; ARL9 (BioGRID) [PMID 33961781]; CAMSAP2 (BioGRID) [PMID 34079125]; CCDC8 (BioGRID) [PMID 24711643]; DCTN1 (IntAct/BioGRID) [PMID 26638075, 34079125]; HDLBP (BioGRID) [PMID 36244648]; MAP4 (BioGRID) [PMID 35271311]; MAPRE1 (BioGRID) [PMID 34079125]; MAPRE3 (BioGRID) [PMID 34079125]; PCM1 (IntAct/BioGRID) [PMID 26638075, 34079125]; PRNP (BioGRID) [PMID 36543142]; RAF1 (BioGRID) [PMID 36244648]; RET (BioGRID) [PMID 26638075, 34079125]; SIRT5 (BioGRID) [PMID 35271311]; SOX2 (BioGRID) [PMID 34732716]; SPICE1 (IntAct/BioGRID) [PMID 26638075]; STX6 (BioGRID) [PMID 35271311]; TP53 (BioGRID) [PMID 32807901]; TRIM36 (BioGRID) [PMID 34079125]; ZRANB1 (BioGRID) [PMID 35944360].